# calpain complex

Organism: Canis lupus familiaris
Source: Gene Ontology annotations
Aspect: cellular component
Evidence codes: IEA electronic annotation

A calcium-dependent protease complex that processes its substrate by limited proteolysis rather than degrading it. In some cases limited proteolysis is required for the activation of its substrate.

Genes annotated directly (2):
- CAPN2 (calpain 2): part of, IEA
- CAPNS1 (calpain small subunit 1): part of, IEA

Identifier: GO:0110158
Parent terms: is a caspase complex; part of cytoplasm
